GO term: positive regulation of tongue muscle cell differentiation
Species: Sus scrofa
Database: Gene Ontology annotations
Description: Any process that activates or increases the frequency, rate or extent of tongue muscle cell differentiation.
Identifier: GO:2001037
Parent terms: is a positive regulation of skeletal muscle fiber differentiation; is a regulation of tongue muscle cell differentiation
Regulates: positively regulates tongue muscle cell differentiation
Aspect: biological process
Evidence codes: IEA electronic annotation

Genes annotated directly (1):
- CYP26B1 (cytochrome P450 family 26 subfamily B member 1): involved in, IEA
